Organism: Homo sapiens
Source: Enrichr library Jensen DISEASES
Set type: genes associated with a disease
Resource: http://diseases.jensenlab.org/

Genes (36):
F2, CD8A, MEFV, CYP3A4, KIT, KDR, PTS, TRIM21, IL1RN, TNFRSF1A, TNFRSF1B, EGFR, IL2, KALRN, CD4, MVK, PDGFRB, HRAS, TNF, ERBB2, CSF3, IL1B, ALB, CRP, HSPG2,
CD79A, PPP2R3B, PRTN3, MAP2K7, ACE, NLRP3, KRAS, SENP8, MTOR, IL6, VEGFA

Gene set: Exanthem
